DUSP16
Homo sapiens, Harmonizome dataset Pathway Commons Protein-Protein Interactions

dual specificity phosphatase 16. This gene encodes a mitogen-activated protein kinase phosphatase that is a member of the dual specificity protein phosphatase subfamily. These phosphatases inactivate their target kinases by dephosphorylating both the phosphoserine/threonine and phosphotyrosine residues. The encoded protein specifically regulates the c-Jun amino-terminal kinase (JNK) and extracellular signal-regulated kinase (ERK) pathways.[provided by RefSeq, May 2010] (NCBI Entrez Gene Database, 80824)

Link: http://www.ncbi.nlm.nih.gov/gene/80824
Set type: interacting protein
Association: protein-protein associations from low-throughput or high-throughput protein-protein interaction data
Measurement: association by data aggregation

Genes (8):
- MAPK1 (mitogen-activated protein kinase 1)
- MAPK10 (mitogen-activated protein kinase 10)
- MAPK11 (mitogen-activated protein kinase 11)
- MAPK14 (mitogen-activated protein kinase 14)
- MAPK8 (mitogen-activated protein kinase 8)
- MAPK8IP1 (mitogen-activated protein kinase 8 interacting protein 1)
- MAPK8IP2 (mitogen-activated protein kinase 8 interacting protein 2)
- MAPK9 (mitogen-activated protein kinase 9)
